# X-linked progressive cerebellar ataxia

Organism: Homo sapiens
Source: GenCC gene-disease validity submissions

Genes (2):
- GJB1 (gap junction protein beta 1): supportive (x-linked, Orphanet) PMID:23773993
- ATP2B3 (ATPase plasma membrane Ca2+ transporting 3): moderate (x-linked, Ambry Genetics); moderate (unknown, Genomics England PanelApp); strong (x-linked, Labcorp Genetics (formerly Invitae)) PMID:22912398 PMID:25356970; moderate (x-linked, PanelApp Australia) PMID:22912398 PMID:27632770

Identifier: MONDO:0010547
